Set: stolon tip
Species: Homo sapiens
Database: Harmonizome dataset TISSUES Text-mining Tissue Protein Expression Evidence Scores
Set type: tissue
Association: protein-tissue associations from automated text-mining of biomedical literature
Measurement: association by text-mining

Genes (16):
ENOX1 ETFA GUSB TERF1 MT2A CALM3 CALM2 CALM1 MDH2 MDH1 PTPA SRY PYGB PYGL PYGM CAT
